U2-type prespliceosome
Drosophila melanogaster, Gene Ontology annotations

A spliceosomal complex that is formed by association of the 5' splice site with the U1 snRNP, while the branch point sequence is recognized by the U2 snRNP. The prespliceosome includes many proteins in addition to those found in the U1 and U2 snRNPs. Commitment to a given pair of 5' and 3' splice sites occurs at the time of prespliceosome formation.

Identifier: GO:0071004
Synonyms: major prespliceosome
Parent terms: is a U2-type spliceosomal complex; is a prespliceosome
Aspect: cellular component
Evidence codes: IBA biological aspect of ancestor; IEA electronic annotation; ISS sequence or structural similarity

Genes annotated directly (2):
- CG5986 (uncharacterized protein): part of, ISS
- snRNP-U1-C (small ribonucleoprotein particle U1 subunit C): part of, IEA

Genes annotated directly: part of, IBA (13):
Sf3a2, Prp39, CG3198, Sf3b1, snRNP-U1-70K, LS2, Prp40, SNRPG, LSm7, U2af50, SmB, CG7564, Sf3a1
